Organism: Homo sapiens
Source: Comparative Toxicogenomics Database

Marker or mechanism genes (4):
- DNMT1 (DNA methyltransferase 1): PMID 21532572
- NGF (nerve growth factor): OMIM 608654
- NTRK1 (neurotrophic receptor tyrosine kinase 1): OMIM 256800
- RETREG1 (reticulophagy regulator 1): PMID 19838196

Disease: Hereditary Sensory and Autonomic Neuropathies
Identifier: MESH:D009477
